Organism: Xenopus tropicalis
Source: Alliance of Genome Resources disease annotations
Evidence codes: IEA electronic annotation

Associated genes (3):
- atp6v1b1 (ATPase H+ transporting V1 subunit B1): implicated via orthology, IEA based on Atp6v1b1 (Mmu)
- cdh23 (cadherin-related 23): implicated via orthology, IEA based on CDH23 (Hsa)
- clrn2 (clarin 2): implicated via orthology, IEA based on clrn2 (Dre)

Further genes annotated to more specific terms (84):
strc, gjb3, foxi1, gjb2, myo3a, coch, tmem132e, ceacam8l, tmtc4, tmprss3, cdc14a, marveld2, otoa, syne4, wbp2, gab1, pkhd1l1, mpzl2, cldn6.2, gpr156, cdc14b, dcdc2, cabp2, pdzd7, cldn14,
esrp1, triobp, grb2, grap, slc26a4l, cldn6, slc26a4, elmod3, tomt, whrn, pcdh15, pjvk, tmc1, pnpt1, stx4, LOC100486915, grxcr2, otof, ush1c, minar2, ripor2, eps8l2, ptprq, nars2, ppip5k2,
lhfpl4, loxhd1, kars1, tecta, grxcr1, s1pr2, ror1, espn, adcy1, myo6, met, lhfpl3, clic5, tbc1d24, kcnj10, gipc3, serpinb6, hgf, tmie, tspear, spns2, bdp1, XB5918805, slc26a5, esrrb,
afg2b, tprn, gas2, eps8, myo7a, rdx, otog, cib2, otogl

Disease: autosomal recessive nonsyndromic deafness
A nonsyndromic deafness characterized by an autosomal recessive inheritance mode.
Identifier: DOID:0050565
Synonyms: autosomal recessive deafness; AUTOSOMAL RECESSIVE NON-SYNDROMIC SENSORINEURAL DEAFNESS TYPE DFNB; NON-SYNDROMIC AUTOSOMAL RECESSIVE HEARING LOSS
Parent terms: is a nonsyndromic deafness; is a autosomal recessive disease; is a sensorineural hearing loss
Child terms with annotated genes: autosomal recessive nonsyndromic deafness 125 (1); autosomal recessive nonsyndromic deafness 122 (1); autosomal recessive nonsyndromic deafness 123 (1); autosomal recessive nonsyndromic deafness 117 (1); autosomal recessive nonsyndromic deafness 119 (1); autosomal recessive nonsyndromic deafness 120 (1); autosomal recessive nonsyndromic deafness 121 (1); autosomal recessive nonsyndromic deafness 124 (2); autosomal recessive nonsyndromic deafness 106 (1); autosomal recessive nonsyndromic deafness 107 (1); autosomal recessive nonsyndromic deafness 108 (1); autosomal recessive nonsyndromic deafness 101 (1); autosomal recessive nonsyndromic deafness 102 (1); autosomal recessive nonsyndromic deafness 103 (1); autosomal recessive nonsyndromic deafness 104 (1); autosomal recessive nonsyndromic deafness 12 (1); autosomal recessive nonsyndromic deafness 15 (1); autosomal recessive nonsyndromic deafness 16 (1); autosomal recessive nonsyndromic deafness 18A (1); autosomal recessive nonsyndromic deafness 18B (1); autosomal recessive nonsyndromic deafness 1A (2); autosomal recessive nonsyndromic deafness 1B (1); autosomal recessive nonsyndromic deafness 2 (1); autosomal recessive nonsyndromic deafness 21 (1); autosomal recessive nonsyndromic deafness 22 (1); autosomal recessive nonsyndromic deafness 23 (1); autosomal recessive nonsyndromic deafness 24 (1); autosomal recessive nonsyndromic deafness 25 (1); autosomal recessive nonsyndromic deafness 26 (1); autosomal recessive nonsyndromic deafness 28 (1); autosomal recessive nonsyndromic deafness 29 (1); autosomal recessive nonsyndromic deafness 30 (1); autosomal recessive nonsyndromic deafness 31 (1); autosomal recessive nonsyndromic deafness 32 (2); autosomal recessive nonsyndromic deafness 35 (1); autosomal recessive nonsyndromic deafness 36 (1); autosomal recessive nonsyndromic deafness 37 (1); autosomal recessive nonsyndromic deafness 39 (1); autosomal recessive nonsyndromic deafness 4 (4); autosomal recessive nonsyndromic deafness 44 (1); autosomal recessive nonsyndromic deafness 48 (1); autosomal recessive nonsyndromic deafness 49 (1); autosomal recessive nonsyndromic deafness 59 (1); autosomal recessive nonsyndromic deafness 6 (1); autosomal recessive nonsyndromic deafness 61 (1); autosomal recessive nonsyndromic deafness 63 (1); autosomal recessive nonsyndromic deafness 66 (1); autosomal recessive nonsyndromic deafness 67 (3); autosomal recessive nonsyndromic deafness 68 (1); autosomal recessive nonsyndromic deafness 7 (1); autosomal recessive nonsyndromic deafness 70 (1); autosomal recessive nonsyndromic deafness 76 (1); autosomal recessive nonsyndromic deafness 77 (1); autosomal recessive nonsyndromic deafness 79 (1); autosomal recessive nonsyndromic deafness 8 (1); autosomal recessive nonsyndromic deafness 84A (1); autosomal recessive nonsyndromic deafness 84B (1); autosomal recessive nonsyndromic deafness 86 (1); autosomal recessive nonsyndromic deafness 88 (1); autosomal recessive nonsyndromic deafness 89 (1)
